Therapeutic Target Database, clinical trial target

Drugs by highest clinical status
Phase 1: SGN-B6A

Function: Integrin alpha-V:beta-6 (ITGAV:ITGB6) is a receptor for fibronectin and cytotactin. It recognizes the sequence R-G-D in its ligands. Internalisation of integrin alpha-V/beta-6 via clathrin-mediated endocytosis promotes carcinoma cell invasion. ITGAV:ITGB6 acts as a receptor for fibrillin-1 (FBN1) and mediates R-G-D-dependent cell adhesion to FBN1. Integrin alpha-V:beta-6 (ITGAV:ITGB6) mediates R-G-D-dependent release of transforming growth factor beta-1 (TGF-beta-1) from regulatory Latency-associated peptide (LAP), thereby playing a key role in TGF-beta-1 activation.
Gene: ITGB6
Target: Integrin beta-6 (ITGB6)
